Compound: miransertib
Species: Homo sapiens
Database: Probes & Drugs

Targets (9):
- AKT1 (AKT serine/threonine kinase 1): inhibitor; biochemical pActivity 8.3; drug target
- AKT2 (AKT serine/threonine kinase 2): inhibitor; biochemical pActivity 8.3; drug target
- AKT3 (AKT serine/threonine kinase 3): inhibitor; biochemical pActivity 8.3; drug target
- CYP1A2 (cytochrome P450 family 1 subfamily A member 2): biochemical pActivity 4.7
- CYP2C19 (cytochrome P450 family 2 subfamily C member 19): biochemical pActivity 4.96
- CYP2C8 (cytochrome P450 family 2 subfamily C member 8): biochemical pActivity 4.7
- CYP2C9 (cytochrome P450 family 2 subfamily C member 9): biochemical pActivity 5.1
- CYP2D6 (cytochrome P450 family 2 subfamily D member 6 (gene/pseudogene)): biochemical pActivity 4.82
- CYP3A4 (cytochrome P450 family 3 subfamily A member 4): biochemical pActivity 4.7
